mmu-miR-300-3p
Mus musculus, RegNetwork

Targets (349):
Scp2 Bcl11a Banf1 Trim36 Amd2 Arfgef2 Tmsb4x Bicd2 Zc3h6 Desi2 Nxpe3 Nnt Dennd5a Fezf1 Septin6 Phgr1 Cdh20 Ubald1 Exoc6b Timp3 Slc16a9 Tanc2 Gypa Pbsn Dmrta2
Tom1l2 Sp4 Jcad Slc4a4 Spata9 Zfp532 Srsf2 Ppp2cb Ccdc187 Sh3rf1 Hoxa4 Slc4a8 Rfx7 Styk1 Pclo Hs2st1 Ndufb4 Nacc2 Tbl1xr1 Adgrg2 Slc72a1 Nck2 Adcy9 Bmal1 Mat2b
Seh1l Socs7 Gnpnat1 Nus1 Dipk2a Clec4d A930018P22Rik Atad2 Slitrk6 Zfp275 Nr1i3 Mta2 Tyrp1 1700102P08Rik Wdfy3 Ppp1ca Arl8b B4galt2 Marcks Thbs1 Pianp Tdg Pkdcc Tes Krcc1
Cdh10 H3f3b Phf6 Klhdc1 Ttbk2 Mapk8 Prkab2 Sos1 Limk1 Chchd1 Sema6a Lcor Txndc8 Gprc5b Fndc3a Dgkh Camta1 Ubc Rbbp5 Dyrk1a Fmn1 Smad1 Septin11 Nrxn1 Ranbp2
Tmem44 Isl1 Pak3 Mrps30 Trim2 Nol9 Polr2d Usp14 Vdac3 Slc24a2 Vmp1 Dach1 Orai1 Ugcg Cdk5r1 Ccl7 Tuba4a Scamp1 BC024479 Slc45a3 Ddx3y Cpeb2 Syne1 Zbtb8a Ccdc83
Svep1 Cnot4 Stc1 Pcdha10 Tgfbr1 Mlxipl Esam Ctps1 L2hgdh Pcdha11 Eea1 Gabrb3 Gcc1 Celsr2 Nfatc3 Fbxl5 Cenpe Luc7l3 Trdn Fzd4 Glyr1 Mfsd2a Mier3 Vps35 Csf3
Onecut1 Acrbp Pcdhac1 Zfp91 Celf1 Serf1 Cxcl13 Igsf11 Cdk13 Cacnb4 Frmpd4 Ube2r2 Paip2 Birc6 Cenpi Rarb Lamp5 Ints6l Foxj3 Mat2a Rpl22 Prss23 Pard3 Sumo2 Arid1a
Id2 Ptbp2 Aff4 Gpcpd1 Ypel5 Uchl1 Card11 Ift74 Negr1 Tcerg1 Kcnc2 Pi4k2b Erlec1 Tmem158 Rnf111 Zdhhc17 Slc1a2 Efna2 Fry Crtc2 Lypd4 Prickle1 Cd2ap Cacybp Kit
Ddx4 Accsl Zbtb44 Cpe Ivns1abp Sec23ip Filip1l Slc7a11 Pramel26 Crtac1 Synm Ankrd34a Kat6b Plppr4 Scrg1 Rnase10 Dnajc25 Josd1 Syt11 Pdxdc1 Ube2k Prpf38b Ralgps1 Otoa Foxp2
Bbx Trmt11 Nfkbib Tomm34 Rhob Tusc3 Scn11a Ctnnd1 Sema7a Cask Reps2 Olfm1 Kcnj4 Atoh1 Sash1 Vps39 Etf1 Tbc1d15 Lingo2 Tspan7 Ldb2 Trhr Slc27a2 Slc2a3 Pbrm1
Dmrt2 Frmd4b Dctn2 Kbtbd8 Txnrd3 Ccl21a Ash1l F13b Cic Rc3h2 Arf6 Plcb1 Trim46 Smarca1 Prkcb Tcf21 Pcdhac2 Meis1 Cep70 Fmr1 Zfp608 Traf3ip2 Phlpp1 Rab18 Hacd3
Stk16 Trpc1 Klhdc2 Hspa4l Wdr37 Osbpl6 1700037C18Rik Map2k3 Zfand6 Lrrc4 Avil Nudt16l1 Mindy3 Setd7 Nhlh2 Brd7 Rsrc2 Dip2c Odz1 Ube2q2 Ggt7 Astn2 Prpf3 Pcdha9 Macrod2
Sec24a Aldh1a1 Maf1 Themis Ccl21c Stk39 Map3k9 Zdhhc6 Rcl1 Zfhx3 Sec14l1 Nol4l Ino80 Mapre2 Itsn1 Tle1 Tmem243 Prcc Fate1 Tardbp Lrrtm4 Col1a1 Pax6 Slc17a6 Tceal1
Atxn7l3 Myt1l Hsd17b4 Cacnb3 Bsdc1 Pcdha12 Vps36 Zfp219 Pias1 Slc30a7 Sbno1 Igbp1 Zfp46 Tfap2c Appbp2 Synpr Purg Phf20 Tbc1d19 Wfdc3 Nfkbia AI597468 Cntn1 Tmem260
